microRNA set: mitochondrial pyruvate dehydrogenase complex
Species: Mus musculus
Database: miEAA, miRPathDB GO Cellular component mature

microRNAs (5):
- mmu-miR-151-5p
- mmu-miR-1936
- mmu-miR-3074-2-3p
- mmu-miR-5110
- mmu-miR-697
